Set: uveitis, anterior
Species: Homo sapiens
Database: Harmonizome dataset GAD Gene-Disease Associations
Set type: disease
Association: gene-disease associations curated from genetic association studies
Measurement: genetic association by data aggregation from genome-wide association and other genetic association studies

Genes (10):
CCL2 CCL5 CTLA4 ICAM1 IL10 IL1RN IL6 PTPN22 SOD2 TNF
